Pathway: BIOCARTA_EIF_PATHWAY
Species: Rattus norvegicus
Database: MSigDB C2, Enrichment Map gene sets
Note: members projected from human orthologs

Genes (15):
Eef2, Eef2k, Eif1, Eif1ax, Eif2s1, Eif2s2, Eif2s3, Eif3a, Eif4a1, Eif4a2, Eif4e, Eif4g1, Eif4g2, Eif4g3, Eif6
